Organism: Xenopus tropicalis
Source: Xenbase phenotype annotations

Genes whose perturbation gives this phenotype (3):
- acbd6 (acyl-CoA binding domain containing 6): CRISPR PMID:37951597
- rb1 (retinoblastoma 1): CRISPR PMID:27739525
- rbl1 (retinoblastoma-like 1): CRISPR PMID:27739525

Phenotype: abnormal midbrain morphology
Any unspecified morphological anomaly of the midbrain, such as, for example, abnormal shape or colour.
Identifier: XPO:0101972
Synonyms: abnormal morphology of midbrain
